# regulation of taurine biosynthetic process

Organism: Macaca mulatta
Source: Gene Ontology annotations
Aspect: biological process
Evidence codes: IEA electronic annotation

Any process that modulates the rate, frequency or extent of taurine biosynthesis.

Genes annotated directly (1):
- LRRC58 (leucine rich repeat containing 58): involved in, IEA

Identifier: GO:0062089
Parent terms: is a regulation of biosynthetic process; is a regulation of sulfur metabolic process
Regulates: regulates taurine biosynthetic process
